ZNF133 (zinc finger protein 133)
Homo sapiens, GTRD 20.06

Method: at least one ChIP-seq meta-cluster of the factor in the promoter, -1000 to +100 bp from the transcription start site

Bound genes (277):
CCL5-AS1, SIKE1, SEMA3B, TBC1D12, NLRC5, ENSG00000256984, HCG27, FCHSD2, ZNF521, RGSL1, TRIM16L, JAGN1, SLC12A4, AC093903.1, AC020558.1, TTC3, AKTIP, POU2F2, MEF2C, LARP1, GTF3C6P3, SNORD17, AC090340.1, ENSG00000269837, SLC35B4,
QKI, AC015726.1, CYP4X1, AC006213.2, SRP54, LRRC59, TTLL7-IT1, SBF2, STX17, ASNS, PROCA1, TSHZ2, ENSG00000254275, ENSG00000263179, ENSG00000280318, TYK2, ENSG00000223745, LINC02987, RNU6-740P, ARHGEF5, LMTK1, ANKRD13C, KRT18, PTPRM, ENSG00000259558,
TNPO1, AC006504.7, ASAH1, ENSG00000258168, SOX8, ZNF790-AS1, RTN4R, ZNF3, RBBP5, SMG7, NOVA1, RNU6-810P, REV1, BPHL, KCNQ4, KLHL32, NUP35, ENSG00000261429, AC002553.2, ENSG00000259630, SERPINE1, TM7SF3, PPP1CC, RN7SL382P, RNY1P6,
NOVA1-DT, ENSG00000254712, KRT2, SLC2A11, LIG1, DCANP1, LINC03109, RBMS3, ENSG00000120341, ALCAM, PPP2R5C, HEXD, IQCH, WDR25, SUCO, VGLL4, LOC100421126, ITGB3BP, ENSG00000258656, C1orf159, TRIM55, LCA5, AP000893.2, ZNF566, EXD3,
MRPL1, ZNF260, MLST8, G0S2, TM2D3, EFCAB7, TRIM25, ENSG00000267648, ENSG00000236549, TCF12, GBA1, LOC124900353, RPS4XP20, RPL6P28, ENSG00000248993, PHF20, FAM168A, CERKL, CBFA2T3, AC092295.1, ALG5, SPATS2L, Y_RNA, PCDHA2, AC243571.2,
PHYHIP, TTC19, ENSG00000154874, AGO1, ENSG00000229010, LINC00662, CYP17A1, SMCO4, IL6R, AC097478.1, LIFR, SYT17, PSMD4, ENSG00000245526, EML1, AL451047.1, ISCA1, ZNF827, ACAD11, TSFM, KRT8, SLC25A37, MCM8-AS1, RAB4A-AS1, ENSG00000176222,
OTUD4, TSC1, EXTL3, MACF1, PLCXD1, AC026780.2, CCT6P3, DEMA1, CCN1, NTRK3, DDX52, LMF1, C1R, SH2D5, TRIM16, RHOQ, LINC02884, ADAM9, HUNK, BCL2L1-AS1, SCIN, PDK3, ADAMTS9, ENSG00000159247, AC067817.1,
ORMDL2, FGL1, KLHDC9, AXL, ENSG00000250629, DALRD3, RNU6-1322P, ENSG00000258704, ENSG00000227836, Z83851.2, THOC1, SFXN1, KCNJ2, AF001548.2, ACY1, RN7SL567P, ZSWIM9, RNF150, DNAJB1, RHOQ-AS1, SLC16A1, NR2F1-AS1, DYNLT1, TOP3B, N4BP2L2,
ZNF132, HIF3A, MAGED2, ZNF423, ENSG00000214669, AC010632.1, PCBP1-AS1, ENSG00000250645, ENSG00000230185, CRLS1, CHD5, ATOSA, AC138811.1, GPRC5B, HNF4G, FGD5, CFAP251, ENSG00000271343, PARN, RAB3C, ENSG00000260526, SLC22A11, ZNF799, SNX5, SPMIP5,
AC005899.8, KIAA0513, PPARG, VPS4B, GABRB3, ENSG00000249372, RAB4A, COQ9, EXOSC8, ENSG00000237379, TMEM248, ITGA7, MYH11, ENSG00000267191, PTP4A2, NGLY1, BCL2L11, TXLNB, ENSG00000268744, HSD11B1-AS1, METTL13, RPSAP38, ELAC2, EEFSEC, POLG,
ENSG00000226499, STAT6, AL359764.1, ENSG00000279394, ENSG00000224078, MIR583HG, ENSG00000213964, ENSG00000280339, MX2, AP1AR, AAGAB, IFFO2, KIAA1958, MYO5C, AL663074.1, ZNF808, PRKCSH, TBPL1, HLA-DMA, DNMT3B, CTNNBL1, NPAS3, SLC30A6, OR10A5, NRXN1,
CEROX1, IREB2
